Organism: Homo sapiens
Source: Enrichr library Elsevier Pathway Collection
Set type: genes taking part in a curated pathway
Resource: http://www.transgene.ru/disease-pathways/

Genes (10):
CEP290, DCDC2, INVS, KIF3A, NPHP1, NPHP3, NPHP4, PKD1, PKD2, PKHD1

Gene set: Genes with Mutations Associated with Cystic Kidney Disease
